Organism: Homo sapiens
Source: Harmonizome dataset CTD Gene-Chemical Interactions
Set type: chemical
Association: gene-chemical associations by manual literature curation
Measurement: association by literature curation

Genes (35):
TMEM176B, ARC, FBN1, CCN5, GPX3, CXCL8, CCR1, ACSL4, IL6, NR4A2, PTGS2, DAB2, RHOB, IGF1, CXCL2, HOMER1, IGFBP6, IL1A, CXCL1, ATP1A2, LGALS1, C1S, TNF, CTSK, CPA3,
COL5A1, CCN1, CPZ, EMP3, AREG, PCOLCE, CLEC10A, LYZ, CTSH, FOSL1

Set: n-tetradecane
Link: http://ctdbase.org/detail.go?type=chem&acc=C024713
